# ATP-dependent DNA damage sensor activity

Organism: Candidozyma auris
Source: Gene Ontology annotations
Aspect: molecular function
Evidence codes: IEA electronic annotation

A molecule that recognises toxic DNA structures, and initiates a signaling response, driven by ATP hydrolysis.

Genes annotated directly: enables, IEA (7):
B9J08_004791, B9J08_002030, B9J08_000094, B9J08_004425, B9J08_005357, B9J08_003189, B9J08_005310

Identifier: GO:0140664
Synonyms: ATP-dependent DNA damage sensing activity
Parent terms: is a ATP-dependent activity, acting on DNA; is a DNA damage sensor activity
